microRNA set: PAPSS1
Species: Homo sapiens
Database: miEAA, miRTarBase mature

microRNAs (2):
- hsa-let-7b-5p
- hsa-miR-100-5p
